# HP_DECREASED_VIGILANCE

Organism: Homo sapiens
Source: MSigDB 2026.2.Hs, Human Phenotype Ontology

Decreased vigilance. A decrease in the ability to maintain sustained attention is characterized by reduced alertness. []

Members (8):
- PRRT2 (proline rich transmembrane protein 2)
- SCN1A (sodium voltage-gated channel alpha subunit 1)
- PLP1 (proteolipid protein 1)
- MEN1 (menin 1)
- CDKN2B (cyclin dependent kinase inhibitor 2B)
- CACNA1A (calcium voltage-gated channel subunit alpha1 A)
- CDKN1B (cyclin dependent kinase inhibitor 1B)
- ATP1A2 (ATPase Na+/K+ transporting subunit alpha 2)

Exact source: HP:0032044
